# regulation of sodium ion transmembrane transporter activity (GO:2000649)

Organism: Homo sapiens
Source: miEAA, GO Annotations indirect mature

microRNAs (252):
hsa-let-7b-5p hsa-miR-1-3p hsa-miR-103a-3p hsa-miR-106a-5p hsa-miR-106b-5p hsa-miR-107 hsa-miR-122-5p hsa-miR-1225-3p hsa-miR-1228-3p hsa-miR-1233-3p hsa-miR-1237-5p hsa-miR-1245b-3p hsa-miR-1250-3p hsa-miR-125a-3p hsa-miR-1276 hsa-miR-128-3p hsa-miR-1286 hsa-miR-1289 hsa-miR-129-5p hsa-miR-1294 hsa-miR-1296-3p hsa-miR-136-3p hsa-miR-142-3p hsa-miR-143-3p hsa-miR-148b-3p
hsa-miR-150-5p hsa-miR-153-5p hsa-miR-15a-5p hsa-miR-15b-5p hsa-miR-16-5p hsa-miR-17-5p hsa-miR-181a-5p hsa-miR-1827 hsa-miR-185-3p hsa-miR-186-3p hsa-miR-186-5p hsa-miR-1910-3p hsa-miR-1915-5p hsa-miR-193b-5p hsa-miR-195-5p hsa-miR-1976 hsa-miR-198 hsa-miR-203b-5p hsa-miR-205-5p hsa-miR-206 hsa-miR-20a-5p hsa-miR-20b-5p hsa-miR-21-5p hsa-miR-210-3p hsa-miR-2110
hsa-miR-2113 hsa-miR-214-3p hsa-miR-2467-3p hsa-miR-25-5p hsa-miR-26a-1-3p hsa-miR-26a-2-3p hsa-miR-27b-5p hsa-miR-296-3p hsa-miR-302a-3p hsa-miR-302b-3p hsa-miR-302c-3p hsa-miR-302d-3p hsa-miR-302e hsa-miR-30a-3p hsa-miR-30d-3p hsa-miR-30e-3p hsa-miR-3124-3p hsa-miR-3136-3p hsa-miR-3151-5p hsa-miR-3170 hsa-miR-3178 hsa-miR-3179 hsa-miR-3180 hsa-miR-3180-3p hsa-miR-3196
hsa-miR-3198 hsa-miR-32-3p hsa-miR-32-5p hsa-miR-3202 hsa-miR-324-5p hsa-miR-329-3p hsa-miR-330-3p hsa-miR-331-3p hsa-miR-335-5p hsa-miR-33a-5p hsa-miR-33b-5p hsa-miR-34b-3p hsa-miR-3613-3p hsa-miR-3619-5p hsa-miR-362-3p hsa-miR-3620-3p hsa-miR-3657 hsa-miR-3665 hsa-miR-3685 hsa-miR-3689d hsa-miR-3691-3p hsa-miR-372-3p hsa-miR-373-3p hsa-miR-377-3p hsa-miR-377-5p
hsa-miR-384 hsa-miR-3941 hsa-miR-3942-3p hsa-miR-3960 hsa-miR-424-5p hsa-miR-4257 hsa-miR-4265 hsa-miR-4267 hsa-miR-4271 hsa-miR-4279 hsa-miR-4283 hsa-miR-4294 hsa-miR-4296 hsa-miR-4299 hsa-miR-4309 hsa-miR-4310 hsa-miR-4311 hsa-miR-4313 hsa-miR-432-5p hsa-miR-4322 hsa-miR-4421 hsa-miR-4453 hsa-miR-4464 hsa-miR-4467 hsa-miR-4471
hsa-miR-4488 hsa-miR-4489 hsa-miR-4530 hsa-miR-4534 hsa-miR-4537 hsa-miR-4538 hsa-miR-455-3p hsa-miR-4632-3p hsa-miR-4640-3p hsa-miR-4640-5p hsa-miR-4668-5p hsa-miR-4669 hsa-miR-4684-5p hsa-miR-4697-5p hsa-miR-4699-3p hsa-miR-4708-3p hsa-miR-4708-5p hsa-miR-4710 hsa-miR-4714-3p hsa-miR-4722-3p hsa-miR-4725-3p hsa-miR-4726-5p hsa-miR-4729 hsa-miR-4731-3p hsa-miR-4731-5p
hsa-miR-4742-3p hsa-miR-4746-3p hsa-miR-4747-5p hsa-miR-4748 hsa-miR-4755-3p hsa-miR-4770 hsa-miR-4795-5p hsa-miR-4801 hsa-miR-484 hsa-miR-497-5p hsa-miR-4999-5p hsa-miR-499a-3p hsa-miR-499b-3p hsa-miR-505-3p hsa-miR-5087 hsa-miR-5100 hsa-miR-512-3p hsa-miR-5196-5p hsa-miR-519d-3p hsa-miR-520a-3p hsa-miR-520b-3p hsa-miR-520c-3p hsa-miR-520d-3p hsa-miR-520e-3p hsa-miR-520g-3p
hsa-miR-520h hsa-miR-526b-3p hsa-miR-541-3p hsa-miR-556-3p hsa-miR-5571-3p hsa-miR-5585-3p hsa-miR-5589-5p hsa-miR-5591-3p hsa-miR-5696 hsa-miR-5699-3p hsa-miR-579-3p hsa-miR-582-3p hsa-miR-583 hsa-miR-586 hsa-miR-590-5p hsa-miR-593-3p hsa-miR-598-3p hsa-miR-603 hsa-miR-6086 hsa-miR-6088 hsa-miR-6134 hsa-miR-648 hsa-miR-6499-3p hsa-miR-6508-3p hsa-miR-6511a-5p
hsa-miR-6514-5p hsa-miR-6516-5p hsa-miR-654-5p hsa-miR-657 hsa-miR-658 hsa-miR-660-5p hsa-miR-664b-3p hsa-miR-6718-5p hsa-miR-6721-5p hsa-miR-6727-3p hsa-miR-6747-3p hsa-miR-6748-3p hsa-miR-6752-3p hsa-miR-6778-3p hsa-miR-6780b-5p hsa-miR-6785-3p hsa-miR-6786-5p hsa-miR-6793-3p hsa-miR-6799-5p hsa-miR-6801-3p hsa-miR-6801-5p hsa-miR-6805-5p hsa-miR-6810-3p hsa-miR-6815-5p hsa-miR-6816-5p
hsa-miR-6817-3p hsa-miR-6818-3p hsa-miR-6838-5p hsa-miR-6846-3p hsa-miR-6851-5p hsa-miR-6853-5p hsa-miR-6855-5p hsa-miR-6865-3p hsa-miR-6865-5p hsa-miR-6873-3p hsa-miR-6880-5p hsa-miR-6886-5p hsa-miR-6895-3p hsa-miR-7110-3p hsa-miR-7155-5p hsa-miR-7157-5p hsa-miR-761 hsa-miR-7854-3p hsa-miR-7855-5p hsa-miR-7975 hsa-miR-8055 hsa-miR-8059 hsa-miR-8072 hsa-miR-8082 hsa-miR-8485
hsa-miR-93-5p hsa-miR-941
